FER (FER tyrosine kinase)
Homo sapiens, KEA3, BioGRID 2021 library

Content: binding partners from BioGRID

Interacting proteins (22):
- ARC (activity regulated cytoskeleton associated protein)
- CDC37 (cell division cycle 37, HSP90 cochaperone)
- CDH1 (cadherin 1)
- CRK (CRK proto-oncogene, adaptor protein)
- CTNNB1 (catenin beta 1)
- CTTN (cortactin)
- DNM1 (dynamin 1)
- DNM2 (dynamin 2)
- DNM3 (dynamin 3)
- EGFR (epidermal growth factor receptor)
- ERBB2 (erb-b2 receptor tyrosine kinase 2)
- ERBB3 (erb-b2 receptor tyrosine kinase 3)
- FER (FER tyrosine kinase)
- H2BC21 (H2B clustered histone 21)
- HSP90AA1 (heat shock protein 90 alpha family class A member 1)
- KCTD4 (potassium channel tetramerization domain containing 4)
- LIMA1 (LIM domain and actin binding 1)
- NXF1 (nuclear RNA export factor 1)
- PIK3R1 (phosphoinositide-3-kinase regulatory subunit 1)
- PIK3R3 (phosphoinositide-3-kinase regulatory subunit 3)
- PPP1R7 (protein phosphatase 1 regulatory subunit 7)
- TMF1 (TATA element modulatory factor 1)
